Organism: Gallus gallus
Source: Gene Ontology annotations
Aspect: biological process
Evidence codes: IEA electronic annotation

Genes annotated directly (1):
- ENPP7 (ectonucleotide pyrophosphatase/phosphodiesterase 7): involved in, IEA

GO term: positive regulation of sphingomyelin catabolic process
Any process that activates or increases the frequency, rate or extent of sphingomyelin catabolic process.
Identifier: GO:2000755
Synonyms: positive regulation of sphingomyelin breakdown; positive regulation of sphingomyelin catabolism; positive regulation of sphingomyelin degradation
Parent terms: is a positive regulation of phospholipid catabolic process; is a regulation of sphingomyelin catabolic process
Regulates: positively regulates sphingomyelin catabolic process
